GAD Gene-Disease Associations
Organism: Homo sapiens
Source: Harmonizome
Gene-disease associations curated from genetic association studies

chromosome aberrations; chromosome abnormality; leukemia, myeloid, acute; myelodysplastic syndromes; preleukemia: FLT3, NPM1
  disease cluster belonging to disease group cancer (Genetic Association Database)
diabetes mellitus, type 1; disease progression: HLA-DQA1, HLA-DQB1, HLA-DRB1
  disease cluster belonging to disease group immune (Genetic Association Database)
erythema nodosum; sarcoidosis, pulmonary: TNF
  disease cluster belonging to disease group unknown (Genetic Association Database)
diabetes, type 2; insulin; obesity: HSD11B1, RETN
  disease cluster belonging to disease group metabolic (Genetic Association Database)
brain lesion load: CHRND, CPAMD8, IGF2R, NUBPL
  disease cluster belonging to disease group immune (Genetic Association Database)
airway obstruction; alpha 1-antitrypsin deficiency; pulmonary disease, chronic obstructive: SERPINA1
  disease cluster belonging to disease group unknown (Genetic Association Database)
aneurysm, intracranial: LPA
  disease cluster belonging to disease group cardiovascular (Genetic Association Database)
lymphoproliferative disorders; multiple myeloma: MTHFR
  disease cluster belonging to disease group unknown (Genetic Association Database)
neovascularization, pathologic; scleroderma, systemic: FLT1, KDR
  disease cluster belonging to disease group unknown (Genetic Association Database)
mycobacterium avium-intracellulare infection; respiratory tract infections: HLA-A, HLA-B, HLA-DRB1
  disease cluster belonging to disease group infection (Genetic Association Database)
lipoprotein distribution of apoc-i: APOE
  disease cluster belonging to disease group metabolic (Genetic Association Database)
cardiovascular diseases; coronary disease; coronary heart disease; myocardial infarction: MTHFR, NR3C1
  disease cluster belonging to disease group cardiovascular (Genetic Association Database)
blood pressure, arterial; renin activity; aldosterone: CYP11B2
  disease cluster belonging to disease group cardiovascular (Genetic Association Database)
adenocarcinoma; carcinoma, squamous cell; esophageal neoplasms; gastrointestinal neoplasms; oesophageal neoplasm; pancreatic neoplasm; pancreatic neoplasms; squamous cell carcinoma; stomach neoplasms: MTHFR
  disease cluster belonging to disease group cancer (Genetic Association Database)
black vs blond hair color: EXOC2, HERC2, IRF4, OCA2, SLC24A4, SLC45A2
  disease cluster belonging to disease group other (Genetic Association Database)
cerebral infarction, atherosclerotic: APOA1
  disease cluster belonging to disease group cardiovascular (Genetic Association Database)
anemia, iron-deficiency; hemochromatosis; iron deficiency anaemia: HFE
  disease cluster belonging to disease group hematological (Genetic Association Database)
adenocarcinoma; esophageal neoplasms; gastroesophageal reflux; oesophageal neoplasm: BAG6, FAS, FASLG, IL1B, TP53BP1
  disease cluster belonging to disease group cancer (Genetic Association Database)
diabetes, type 2; cholesterol, ldl; cholesterol, total; insulin: SREBF1
  disease cluster belonging to disease group metabolic (Genetic Association Database)
dominant type 1 von willebrand's disease: VWF
  disease cluster belonging to disease group other (Genetic Association Database)
colorectal polyps (adenoma or hyperplastic): EPHX1
  disease cluster belonging to disease group cancer (Genetic Association Database)
monocyte chemoattractant protein-1: CADM3, CCDC88A, FCER1A, GPC5, HIBCH, RIPK2
  disease cluster belonging to disease group immune (Genetic Association Database)
adenoma; colorectal neoplasms; hemochromatosis: HFE
  disease cluster belonging to disease group cancer (Genetic Association Database)
cerebral hemorrhage; cerebral hemorrhages; cerebral palsy; infant, premature, diseases; leukomalacia, periventricular: IL6
  disease cluster belonging to disease group cardiovascular (Genetic Association Database)
hypertension; left ventricular structure: AGTR2
  disease cluster belonging to disease group cardiovascular (Genetic Association Database)
cardiomyopathy, dilated; dcm - dilated cardiomyopathy; heart failure; myocardial ischemia: ADRB1
  disease cluster belonging to disease group cardiovascular (Genetic Association Database)
alcoholism; unconscious state; unconsciousness: ADH1B, ALDH2
  disease cluster belonging to disease group chemdependency (Genetic Association Database)
mannose-binding protein: MBL2
  disease cluster belonging to disease group metabolic (Genetic Association Database)
multiple sclerosis; iga nephropathy: HLA-DMA, HLA-DMB, PSMB9, TAP1, TAP2
  disease cluster belonging to disease group immune (Genetic Association Database)
cervical intraepithelial neoplasia; uterine cervical neoplasms: MMP2
  disease cluster belonging to disease group cancer (Genetic Association Database)
